Organism: Caenorhabditis elegans
Source: Gene Ontology annotations
Aspect: molecular function
Evidence codes: IBA biological aspect of ancestor

Genes annotated directly (1):
- gpap-1 (Putative inositol monophosphatase 3): enables, IBA

GO term: 3'-nucleotidase activity
Catalysis of the reaction: a 3'-ribonucleotide + H2O = a ribonucleoside + phosphate.
Identifier: GO:0008254
Synonyms: 3' nucleotidase activity
Parent terms: is a nucleotidase activity
